Organism: Canis lupus familiaris
Source: Gene Ontology annotations
Aspect: biological process
Evidence codes: IBA biological aspect of ancestor; IEA electronic annotation

Genes annotated directly (5):
- TJP2 (tight junction protein 2): involved in, IBA; IEA
- TJP3 (tight junction protein 3): involved in, IBA; IEA
- OCLN (occludin): involved in, IEA
- TJP1 (tight junction protein 1): involved in, IEA; IBA
- ANGPT1 (angiopoietin 1): involved in, IEA

GO term: positive regulation of blood-brain barrier permeability
Any process that increases blood-brain barrier permeability, the quality of the blood-brain barrier that allows for a controlled passage of substances (e.g. macromolecules, small molecules, ions) into and out of the brain.
Identifier: GO:1905605
Synonyms: positive regulation of BBB permeability; positive regulation of blood/brain barrier permeability; up-regulation of BBB permeability; up-regulation of blood-brain barrier permeability; up-regulation of blood/brain barrier permeability; upregulation of BBB permeability
Parent terms: is a positive regulation of vascular permeability; is a regulation of blood-brain barrier permeability
